Monocytes, Kidney
Homo sapiens, singleCellBase

Subtypes: Classical monocyte
Papers: Spatiotemporal immune zonation of the Human kidney | Single-cell RNA sequencing of Human kidney | Single-cell analysis reveals immune landscape in kidneys of patients with chronic transplant rejection | Identification of a novel cancer stem cell subpopulation that promotes progression of Human fatal renal cell carcinoma by single-cell RNA-seq analysis
Tissue: Kidney

Markers, PMID 31604275 (3):
S100A12 S100A8 S100A9

Markers, PMID 31896769 (2):
- CD14 (CD14 molecule)
- LYZ (lysozyme)

Markers, PMID 32754283 (2):
CD14, LYZ

Markers, PMID 32754283 (1):
LYZ

Markers, PMID 33162821 (6):
- FCN1 (ficolin 1)
- LYZ (lysozyme)
- MNDA (myeloid cell nuclear differentiation antigen)
- RETN (resistin)
- S100A12 (S100 calcium binding protein A12)
- S100A8 (S100 calcium binding protein A8)
